Organism: Homo sapiens
Source: ChEA3, ARCHS4 co-expression library
Content: the 300 genes whose expression follows the factor's most closely across public RNA-seq samples

Co-expressed genes (300):
SPO11, RAD51AP2, SPATA22, MAJIN, ZCWPW1, SYCP1, SYCP3, SMC1B, TEX19, CCNB3, CCDC73, SYCE1, TDRD9, FKBP6, INCA1, CT47B1, IQCB1, HERC5, ZNF541, TEX12, TEX13D, E2F6P2, TOPAZ1, RNF212B, PHF8,
FAM9C, SYNGR4, DAZL, HORMAD1, SCML1, SYCP2, TEX30, HORMAD2, DMRTB1, SHCBP1L, SLC25A31, MEIKIN, MAGEB3, STK31, RIBC2, PSMA8, NXF5, USP6, PXT1, MAEL, DPEP3, ADAD1, TEX14, DEFB134, DMRTC2,
DDX4, FAM228A, ATP6V1G1P2, SPDYA, POM121L2, MSH4, JADE3, IGHV2OR16-5, PAGE2B, ODAD3, FBXO47, TSPYL6, TP53TG3, SPACA1, ANKRD31, E2F6P3, KRTAP21-3, MEIOB, RAD21L1, CTBP2P2, BNC1, ALG13, CENPU, PRR23B, TEX11,
MEIOSIN, MAGEC1, HDAC6, PRR23A, KASH5, TMEM202, TPTE, SMC3, MROH3P, DCAF12L1, MEIOC, CCT2, HFM1, MAGEC3, TDRD6, SRSF1P1, GPAT2, FBXO36P1, OR4F8P, DBIP2, MCM6, DZIP3, RNF215, MAP7D2, PARP6,
UIMC1, SCML2, TUBA3E, SLBP, ESCO2, MEOX2, KDM1A, SUGP2, STAG3, PRSS50, ABCD1P5, FTH1P14, CBX3P9, HOXD12, MOV10L1, RAD9B, DKK2, RAF1P1, PRKACG, GTF3C3, BUB1B, PSMD10, POLA2, RBM46, APOBEC3AP1,
FGF6, TRAPPC8, HDGFL1, VN1R37P, CCDC172, RRM2P2, PCNA, YTHDF2, HSF2BP, BRD8, GPX5, RFC3, ZDHHC20P4, TDRD10, TESMIN, MAGEB2, NIPBL, UBB, CSE1L, FTH1P23, PDHA1, MSANTD2P1, NUP58, FTH1P10, TRAF2,
S100PBP, LUZP4, MTND4LP2, DDX53, OR10J3, BUD23, MAGEA11, SLC9A5, RPL29P29, TP53TG3F, TCP1, MAGEB1, SLC4A1AP, VCX3B, TEX15, SEPTIN10, HIGD2B, RBBP8, HSF2, MOS, ATP5MC1P3, CCT3, ILF2, SEPTIN14P24, GML,
ZPBP2, FKBP4P2, PTCHD3, NUP210L, ZNF318, ABCA17P, PTENP1, FOXR1, OR52E6, EIF5, ZNF473, ZFAND6, DHH, TRIP13, ARIH2, NUP93, LRRIQ3, SIX1, MLF1, RPL6P27, HMGA1P3, HUS1B, GK2, PTK2, CCDC87,
ATP5F1A, HMOX2, IGHV7-40, GLCCI1, SUMO2P13, BUB1, KDM4D, KDM5B, USP37, VRK1, FIGLA, CTAGE16P, CCT4, WIF1, RPS5, OSBP, CCNE2, TP53TG3D, DCAF4L2, RASA1, FGF21, SOSTDC1, DPPA2, DDX43, BCAP31,
IL22RA2, TUBG1, PES1P1, ANHX, HMGB1P38, EPO, UNC119B, HSP90AA1, SPATS1, NCAPH, CHAF1A, EFNA2, WDR82P1, XRCC6, MLH1, COX5AP2, CDC50B, HOXD8, HOXD4, CBX3P4, UBE2Q1, H3-4, FMR1, RBMXL3, GSTP1,
MAGEB16, THPO, FAM133A, HOXD3, OR4F3, RAB41, FANCA, CDK2AP2P3, CASP12, EIF4A2, FAM53A, MSH5-SAPCD1, FH, PEX12P1, PMS2, HSPA2, MAGEB6, OTUD4P1, HOXD10, ERGIC3, FZD1, CDKL4, DDX23, TUBA3D, ATP5MC1P1,
RPL38, COX8C, RPL6P29, YY2, AKR1B1P2, VCX3A, TCTN1, NSD2, ANKRD26P1, PHF10, SERPINA9, ABCC12, REC114, RPL23AP68, RTP2, SYCE2, ZNF574, CIAPIN1, RPS7, RAE1, VCX, PAPOLA, HOXC5, H1-6, NR1H4

Transcription factor: HOXD1 (homeobox D1)
